Gene set: PMC5474565-onc2016488x2.xlsx-Table S4 MLL Target Genes-THP-1 MLL-AF9 Target Genes KMT2A
Species: Homo sapiens
Database: Enrichr library Rummagene transcription factors
Study: PMC5474565
Set type: gene sets mined from supplementary tables of open-access papers
Resource: https://rummagene.com/

Genes (862):
AAK1, AARS2, ABCB10, ABHD16A, ACAT2, ACBD3, ACIN1, ACTN4, ADAMTS15, ADAMTSL4, ADAR, ADGRA2, ADGRL2, ADIPOR1, ADORA1, AFF1, AFG1L, AGPAT1, AGPAT4, AGTRAP, AHRR, AIDA, AIF1, AIG1, AIP,
AK4, AK4P3, AK9, AKAP1, AKIRIN2, AKR1A1, AKT3, ALDH9A1, AMD1, AMIGO2, ANK1, ANKHD1, ANKHD1-EIF4EBP3, ANKRD11, ANKRD45, ANKS1A, ANXA4, ANXA6, AP1B1, AP2M1, APLP2, ARAP1, ARF1, ARHGAP25, ARHGEF10,
ARHGEF11, ARHGEF2, ARID1A, ARID1B, ARID4B, ARL8B, ARMC2, ARMC5, ARMH1, ARPC2, ARPC5, ARRB1, ASAP1, ASAP2, ASCC2, ASH2L, ASPM, ATF6B, ATG5, ATG7, ATP1A1, ATP1B1, ATP2B4, ATP6V1C1, B3GALNT2,
B3GNT2, B3GNT7, B4GALT1, BAALC, BACH2, BAG6, BANP, BATF3, BCAN, BCL2, BCL9L, BEST1, BIN2, BIN3, BLTP3A, BMF, BMP8A, BMP8B, BRD3, BRD4, BRI3, BTBD9, CA14, CACNA1E, CALM2,
CALU, CAPN2, CAPZA1, CASQ1, CAT, CBY3, CC2D1B, CCDC12, CCDC149, CCDC200, CCDC25, CCDC71, CCL18, CCL3, CCL3L1, CCL3L3, CCM2, CCM2L, CCN4, CCR2, CD164, CD300A, CD37, CD82, CDC14A,
CDC27, CDC50A, CDC5L, CDC73, CDCA5, CDCP2, CDH23, CDK19, CDK6, CELF2, CEP170, CEP192, CEP350, CEP85, CEP85L, CEPT1, CERS2, CFAP141, CFLAR, CGN, CHMP5, CHST11, CHST13, CHSY1, CHURC1-FNTB,
CIBAR1, CITED2, CMIP, CNIH4, CNN2, COG2, COL23A1, COMMD3, COPS7B, COQ2, COQ8A, CORO2B, COX19, COX20, COX7A2, COX7A2P2, CPT2, CREB3L2, CREG1, CS, CSRNP1, CSRP1, CTBP2, CTDSP2, CTNNB1,
CXXC5, CYB5R5, CYP7B1, CYRIB, CYTH4, DAZAP2, DCAF5, DCK, DCLRE1C, DCPS, DCTN4, DDX39B, DECR1, DEDD2, DENND1A, DENND1B, DENND3, DENND4B, DERL1, DESI2, DGAT1, DGKG, DGKZ, DHRS9, DHX9,
DIPK1A, DLG2, DMRT3, DMRTA2, DNAAF2, DNAJC15, DNAJC5B, DOCK8, DOK2, DOK3, DPH7, DPYSL2, DRC10, DRC9, DUSP3, DUSP6, E2F7, EDEM2, EEF1G, EEFSEC, EHBP1, EHD1, EIF3E, EIF4EBP1, EIF4G1,
ELAPOR1, ELF1, ELMO1, ELOC, ENO1, ENTR1, EPB41L2, EPHX1, EPN1, ERI3, ERMP1, ESYT2, EVL, EXOC8, EXOSC3, EXOSC4, EZR, FAAP100, FADS2, FAF1, FAM107B, FAM168A, FAM20B, FAM228B, FAM89A,
FANCE, FANK1, FAR2, FBXO28, FBXO5, FCGR2A, FCHO2, FCMR, FDFT1, FGD2, FHAD1, FHOD1, FKBP5, FLAD1, FLI1, FMNL1, FNBP1, FNDC3B, FNTB, FOXD1, FOXD4, FOXD4L1, FOXD4L3, FOXD4L4, FOXD4L5,
FOXD4L6, FOXP2, FPR1, FRS3, FSCN1, FUCA2, GABRR2, GALNT2, GATAD2B, GFI1, GGA1, GGA2, GLB1L, GLO1, GLUL, GNAQ, GNAT2, GNG7, GON4L, GPBP1L1, GPR132, GPR68, GRB2, GRK6, GSN,
GTF3A, H2AC25, H6PD, HAUS6, HBEGF, HDAC9, HEATR1, HECTD3, HFM1, HGSNAT, HK3, HLA-DMB, HMGN3, HOXA9, HPCAL1, HPS4, HPS6, HRH2, HSH2D, HTR1B, IER5, IFNAR1, IGF2BP2, IKBKE, IL10,
IL12RB2, IL17RA, IL21R, IL6R, ILRUN, INPP4A, INSR, INTS3, INTS7, INTS9, IPCEF1, IPO9, IQSEC1, IRAG2, IRAK1BP1, IRAK3, IRF2BP2, IRF8, ISG20L2, ITGA11, ITPKB, ITPR1, JAK2, JMJD1C, KANK1,
KBTBD11, KCNAB2, KCNJ1, KCNJ5, KCNK5, KCNN2, KCNQ1, KCNQ5, KDM4C, KDM5B, KHDC4, KIAA1614, KIF21B, KIF26B, KLF10, KLF13, KLHDC9, KMT2A, LAMB3, LAPTM5, LAX1, LCP1, LCP2, LEMD2, LGALS12,
LGALS8, LIN7A, LITAF, LMTK3, LOXL2, LRRC41, LRRFIP1, LRTOMT, LSM1, LYN, MACROD1, MACROH2A1, MAD1L1, MAK16, MAN1A1, MANBA, MAP1LC3B, MAP1LC3B2, MAP3K1, MAP3K5, MAPKBP1, MATN2, MBP, MCM9, MCMDC2,
MDGA1, MED13L, MED20, MED25, MED26, MEF2D, MEFV, MEX3A, MGAT1, MIDEAS, MINDY1, MLLT1, MOB3A, MORC1, MOV10, MPIG6B, MR1, MRFAP1, MRFAP1L1, MRPL3, MRPL9, MRTFA, MT1X, MT2A, MTCH1,
MTFR2, MUTYH, MVB12B, MXI1, MYB, MYO1F, MYO1G, NACA, NACC2, NADK, NAGA, NARF, NAT9, NAV1, NCALD, NCF2, NCK2, NDRG1, NEK6, NELFB, NELFE, NEMP2, NFE2, NFE2L1, NFKBID,
NHLH2, NID1, NLRC5, NLRP3, NOL4L, NOL6, NOP9, NR1D1, NR1H2, NR1H3, NRDC, NRGN, NSD1, NSL1, NSMAF, NT5DC2, NTPCR, NUCKS1, NUDT3, NUMB, NUP133, NUP210L, OAF, OARD1, OBSCN,
ODAD4, OGFRL1, OGG1, ORC1, OSTM1, OTULINL, P2RX7, P4HTM, PACC1, PACSIN2, PAG1, PANX3, PARP1, PBX3, PBXIP1, PCDHGA1, PCM1, PCYOX1L, PDE3A, PDE7A, PDF, PDGFRB, PDSS2, PEBP4, PECAM1,
PES1, PFDN2, PFKFB4, PGLS, PGM2, PHACTR2, PHF21A, PHGDH, PHIP, PHKG2, PHLPP1, PI4KB, PIGR, PIK3AP1, PIPOX, PITPNC1, PLA2G15, PLAGL2, PLB1, PLCG2, PLEC, PLEK, PLEKHA2, PLEKHO1, PLK3,
PLPBP, PMVK, PNISR, PNKD, PNOC, PNPLA3, PNRC1, POC1A, POMK, PPARD, PPCDC, PPFIA4, PPIF, PPIL4, PPM1F, PPP2R5D, PPP3CC, PRAG1, PRCC, PRDM1, PRDM10, PRDX3, PRKCA, PRKCZ, PRKDC,
PRKN, PRPF38B, PRSS36, PSD3, PSMA1, PSMB4, PTCRA, PTPN2, PTPN23, PTPRE, PTTG1IP, PUF60, PUM3, PXT1, PYCR2, QSOX1, QSOX2, RAB11FIP1, RAB31, RAB4A, RABGAP1L, RABGGTA, RAC1, RAD54L, RALGDS,
RAPGEF1, RARA, RASSF5, RBBP5, RBM14, RBM14-RBM4, RCAN2, RCHY1, RCL1, RCSD1, REEP3, REEP4, RELT, RFX5, RHOBTB2, RHOG, RHOU, RNF122, RNF170, RNF220, RNF40, RNPEPL1, RPA3, RPL36A, RPL36AL,
RPL5, RPRD2, RPS20, RPS6KA2, RPS9, RPTOR, RRM2B, RSL24D1, RSPH9, RUBCNL, RUNX1, RUNX2, RXRA, S100A11, S100A6, SAFB2, SAMD10, SASH1, SAXO1, SCAF11, SCAMP2, SCARA5, SCARB1, SCARB2, SCCPDH,
SCYL3, SDCCAG8, SDE2, SELPLG, SEMA4A, SEMA6A, SENP6, SERPINB2, SETD7, SFMBT2, SFT2D2, SFT2D3, SFXN2, SH2B3, SH3BP5L, SH3GL1, SH3PXD2B, SHE, SHISAL2A, SHOX2, SIGMAR1, SIK3, SINHCAF, SKIC2, SLC10A4,
SLC11A1, SLC12A3, SLC16A1, SLC17A5, SLC20A2, SLC22A16, SLC25A24, SLC25A44, SLC25A51, SLC25A52, SLC29A1, SLC29A3, SLC2A9, SLC35F3, SLC35G2, SLC38A1, SLC38A12, SLC38A2, SLC39A14, SLC45A3, SLC45A4, SLC66A1, SLC6A6, SLC7A6, SLC9A8,
SLCO3A1, SMAD3, SMAD7, SMAP2, SMARCA2, SMARCC2, SMG5, SMIM3, SMYD3, SNX16, SNX30, SOBP, SORL1, SORT1, SP9, SPIDR, SQLE, SRGAP2, SRGN, SRP9, SRRT, SRSF3, SSBP3, ST3GAL1, ST3GAL4,
ST6GALNAC6, STIM1, STIMATE, STK10, STK38, STT3A, STUM, STXBP3, SUN2, SUPT16H, SUSD6, SV2A, SYK, SYNGAP1, SYNGR2, SYNJ2, TACC1, TADA3, TAGAP, TAGLN2, TAP2, TARBP1, TBC1D14, TBC1D20, TBC1D2B,
TBCC, TCF7L2, TDRD7, TEAD3, TEC, TENT4B, TENT5A, TESK2, TEX2, TFB2M, TFEB, TG, THBS3, THEMIS2, THSD7A, TIE1, TIPE2, TK2, TLE4, TLN1, TLR5, TM2D2, TM9SF4, TMEM123, TMEM242,
TMEM53, TMEM87B, TNFAIP8, TNFRSF10A, TNFRSF10B, TNFRSF10C, TNFRSF10D, TNIP1, TNN, TNPO1, TNR, TNS3, TOMM20, TOMM5, TOMT, TOP1MT, TOR1AIP2, TP53BP2, TP73, TPM3, TPRN, TPT1, TPT1P8, TRA2B, TRAF3IP3,
TRAM2, TRERF1, TRIB1, TRIM11, TRIM25, TRIM35, TRMT1L, TRPS1, TSNAX, TTC7B, TXLNA, TXNDC12, TXNRD2, UBAC1, UBAC2, UBAP2, UBASH3B, UBE2D2, UBE2L3, UBE2L5, UBE2R2, UBTF, UBXN11, UCHL5, UCK2,
UHMK1, UHRF2, UNC119, UQCC2, USF1, USP2, USP32, USP6, USP7, VAMP8, VARS1, VASH1, VAV3, VCPIP1, VEGFA, VIPR1, VOPP1, VPS11, VPS18, VPS45, VXN, WARS1, WDFY4, WDR26, WDR27,
WDR5, WDR77, WIPF1, WT1, XPO5, XRN2, YIPF1, YPEL2, YWHAZ, YY1AP1, ZBTB24, ZBTB5, ZC3H11A, ZC3H11B, ZC3H12D, ZC3H3, ZDHHC14, ZEB2, ZHX2, ZMIZ1, ZNF250, ZNF251, ZNF395, ZNF414, ZNF496,
ZNF516, ZNF521, ZNF536, ZNF670, ZNF687, ZNF688, ZNF7, ZNF710, ZNF76, ZNF880, ZSCAN2, ZYX
